# intellectual developmental disorder with short stature and behavioral abnormalities

Organism: Xenopus tropicalis
Source: Alliance of Genome Resources disease annotations
Evidence codes: IEA electronic annotation

A syndrome characterized by intellectual disability, global developmental delay, short stature, aphasia, and hypotonia that has material basis in homozygous or compound heterozygous mutation in the IQSEC1 gene on chromosome 3p25.2-p25.1.

Associated genes (3):
- iqsec1 (IQ motif and Sec7 domain 1): implicated via orthology, IEA based on IQSEC1 (Hsa), Iqsec (Dme)
- iqsec2 (IQ motif and Sec7 domain 2): implicated via orthology, IEA based on Iqsec (Dme)
- iqsec3 (IQ motif and Sec7 domain 3): implicated via orthology, IEA based on Iqsec (Dme)

Identifier: DOID:0111674
Synonyms: IDDSSBA
Parent terms: is a autosomal recessive disease; is a intellectual disability; is a syndrome; is a Dwarfism
